microRNA set: HSDL1
Species: Homo sapiens
Database: miEAA, NPInter mature

microRNAs (95):
- hsa-miR-1236-3p
- hsa-miR-1271-3p
- hsa-miR-1298-5p
- hsa-miR-1299
- hsa-miR-130a-3p
- hsa-miR-130b-3p
- hsa-miR-1323
- hsa-miR-141-3p
- hsa-miR-151a-3p
- hsa-miR-155-3p
- hsa-miR-16-1-3p
- hsa-miR-16-2-3p
- hsa-miR-182-3p
- hsa-miR-195-3p
- hsa-miR-199a-5p
- hsa-miR-199b-5p
- hsa-miR-19a-3p
- hsa-miR-19b-1-5p
- hsa-miR-19b-2-5p
- hsa-miR-200a-5p
- hsa-miR-200b-5p
- hsa-miR-200c-3p
- hsa-miR-203a-3p
- hsa-miR-208a-3p
- hsa-miR-208b-3p
- hsa-miR-2113
- hsa-miR-219a-5p
- hsa-miR-224-5p
- hsa-miR-23a-3p
- hsa-miR-23b-3p
- hsa-miR-23c
- hsa-miR-24-2-5p
- hsa-miR-27a-3p
- hsa-miR-27b-3p
- hsa-miR-299-3p
- hsa-miR-29b-2-5p
- hsa-miR-301a-3p
- hsa-miR-301b-3p
- hsa-miR-302a-3p
- hsa-miR-302b-3p
- hsa-miR-302d-3p
- hsa-miR-302e
- hsa-miR-3129-5p
- hsa-miR-3187-3p
- hsa-miR-320b
- hsa-miR-320c
- hsa-miR-320d
- hsa-miR-326
- hsa-miR-330-3p
- hsa-miR-362-5p
- hsa-miR-3666
- hsa-miR-369-3p
- hsa-miR-370-3p
- hsa-miR-372-3p
- hsa-miR-373-3p
- hsa-miR-380-3p
- hsa-miR-382-5p
- hsa-miR-423-5p
- hsa-miR-4261
- hsa-miR-429
- hsa-miR-4295
- hsa-miR-4429
- hsa-miR-454-3p
- hsa-miR-455-3p
- hsa-miR-488-3p
- hsa-miR-495-3p
- hsa-miR-499a-3p
- hsa-miR-501-3p
- hsa-miR-502-5p
- hsa-miR-513a-3p
- hsa-miR-513c-5p
- hsa-miR-514b-3p
- hsa-miR-515-3p
- hsa-miR-517-5p
- hsa-miR-519e-3p
- hsa-miR-520a-5p
- hsa-miR-520b-3p
- hsa-miR-520c-3p
- hsa-miR-520d-5p
- hsa-miR-520e-3p
- hsa-miR-545-3p
- hsa-miR-548m
- hsa-miR-548o-3p
- hsa-miR-548u
- hsa-miR-570-3p
- hsa-miR-571
- hsa-miR-606
- hsa-miR-615-3p
- hsa-miR-656-3p
- hsa-miR-664a-3p
- hsa-miR-665
- hsa-miR-6884-5p
- hsa-miR-93-3p
- hsa-miR-944
- hsa-miR-96-5p
